Organism: Homo sapiens
Source: miEAA, MNDR precursor

microRNAs (551):
hsa-mir-605, hsa-mir-197, hsa-mir-16-1, hsa-mir-515-1, hsa-mir-19b-2, hsa-mir-518f, hsa-mir-515-2, hsa-mir-451b, hsa-mir-545, hsa-mir-619, hsa-mir-302f, hsa-mir-1184-1, hsa-mir-627, hsa-mir-602, hsa-mir-320c-1, hsa-mir-34a, hsa-mir-19b-1, hsa-mir-650, hsa-mir-10b, hsa-mir-105-2, hsa-mir-766, hsa-mir-933, hsa-mir-409, hsa-mir-199b, hsa-mir-222,
hsa-mir-188, hsa-mir-574, hsa-mir-520e, hsa-mir-320d-2, hsa-mir-1302-2, hsa-mir-571, hsa-mir-369, hsa-mir-628, hsa-mir-184, hsa-mir-128-2, hsa-mir-492, hsa-mir-1285-1, hsa-mir-130a, hsa-mir-3179-2, hsa-mir-1228, hsa-mir-155, hsa-mir-519a-2, hsa-mir-24-1, hsa-mir-1271, hsa-mir-590, hsa-mir-363, hsa-mir-200b, hsa-mir-484, hsa-mir-1302-5, hsa-mir-101-2,
hsa-mir-3130-2, hsa-mir-522, hsa-mir-642a, hsa-mir-521-2, hsa-mir-217, hsa-mir-593, hsa-mir-431, hsa-mir-608, hsa-mir-1471, hsa-mir-140, hsa-mir-298, hsa-mir-200c, hsa-mir-550a-3, hsa-mir-744, hsa-mir-30b, hsa-mir-767, hsa-mir-518e, hsa-mir-323b, hsa-mir-299, hsa-mir-432, hsa-mir-548c, hsa-mir-550a-2, hsa-mir-374b, hsa-mir-377, hsa-mir-624,
hsa-mir-125b-1, hsa-mir-519a-1, hsa-mir-362, hsa-mir-616, hsa-mir-495, hsa-mir-632, hsa-mir-103b-1, hsa-mir-17, hsa-mir-365a, hsa-mir-663a, hsa-mir-873, hsa-mir-99a, hsa-mir-647, hsa-mir-181b-2, hsa-mir-1258, hsa-mir-452, hsa-mir-646, hsa-mir-150, hsa-mir-152, hsa-mir-512-2, hsa-mir-532, hsa-mir-302a, hsa-mir-143, hsa-mir-338, hsa-mir-146b,
hsa-mir-128-1, hsa-mir-376c, hsa-mir-517a, hsa-mir-126, hsa-mir-216a, hsa-mir-320d-1, hsa-mir-365b, hsa-mir-657, hsa-mir-1302-1, hsa-mir-500b, hsa-mir-1202, hsa-mir-575, hsa-mir-134, hsa-mir-153-2, hsa-mir-633, hsa-mir-191, hsa-mir-769, hsa-mir-376a-2, hsa-mir-95, hsa-mir-296, hsa-mir-202, hsa-mir-583, hsa-mir-1266, hsa-mir-1183, hsa-mir-92b,
hsa-mir-7-2, hsa-mir-124-1, hsa-mir-4257, hsa-mir-378g, hsa-mir-611, hsa-mir-526a-1, hsa-mir-425, hsa-mir-198, hsa-mir-346, hsa-mir-199a-2, hsa-mir-497, hsa-mir-147a, hsa-mir-548b, hsa-mir-711, hsa-mir-629, hsa-mir-32, hsa-mir-23b, hsa-mir-1293, hsa-mir-598, hsa-mir-660, hsa-mir-550a-1, hsa-mir-1224, hsa-mir-190b, hsa-mir-517c, hsa-mir-411,
hsa-mir-3130-1, hsa-mir-513c, hsa-mir-1179, hsa-mir-98, hsa-mir-935, hsa-mir-339, hsa-mir-382, hsa-mir-637, hsa-mir-99b, hsa-mir-448, hsa-mir-663b, hsa-mir-519e, hsa-mir-518a-1, hsa-mir-92a-1, hsa-mir-218-2, hsa-mir-513b, hsa-mir-503, hsa-mir-345, hsa-mir-378f, hsa-mir-614, hsa-mir-521-1, hsa-mir-21, hsa-mir-138-1, hsa-mir-376a-1, hsa-mir-1275,
hsa-mir-499a, hsa-mir-1227, hsa-mir-519b, hsa-mir-491, hsa-mir-526b, hsa-mir-300, hsa-mir-488, hsa-let-7f-2, hsa-let-7c, hsa-mir-516b-1, hsa-mir-561, hsa-mir-378i, hsa-mir-31, hsa-mir-323a, hsa-mir-145, hsa-mir-548d-2, hsa-mir-596, hsa-mir-489, hsa-mir-551a, hsa-mir-210, hsa-mir-190a, hsa-mir-938, hsa-mir-18a, hsa-mir-7-1, hsa-mir-137,
hsa-mir-224, hsa-mir-451a, hsa-mir-23a, hsa-mir-7-3, hsa-mir-1-2, hsa-mir-617, hsa-mir-183, hsa-mir-29b-1, hsa-mir-129-1, hsa-mir-3163, hsa-mir-635, hsa-mir-652, hsa-mir-507, hsa-mir-373, hsa-mir-18b, hsa-mir-548a-3, hsa-mir-638, hsa-mir-542, hsa-mir-320a, hsa-mir-376b, hsa-mir-455, hsa-mir-93, hsa-mir-509-1, hsa-mir-490, hsa-mir-27a,
hsa-mir-1233-1, hsa-mir-135a-2, hsa-mir-320c-2, hsa-mir-3179-3, hsa-mir-135b, hsa-mir-514a-1, hsa-mir-485, hsa-mir-378d-1, hsa-mir-4306, hsa-mir-142, hsa-mir-519d, hsa-mir-513a-1, hsa-mir-105-1, hsa-mir-212, hsa-let-7a-3, hsa-mir-3186, hsa-mir-509-2, hsa-mir-449a, hsa-mir-636, hsa-mir-1972-1, hsa-mir-550b-2, hsa-mir-133a-1, hsa-mir-125b-2, hsa-mir-340, hsa-mir-206,
hsa-mir-10a, hsa-mir-550b-1, hsa-mir-211, hsa-mir-186, hsa-mir-1-1, hsa-mir-520h, hsa-mir-302e, hsa-mir-182, hsa-mir-498, hsa-mir-9-1, hsa-let-7g, hsa-mir-520a, hsa-mir-100, hsa-mir-570, hsa-mir-1233-2, hsa-mir-383, hsa-mir-410, hsa-mir-765, hsa-mir-379, hsa-mir-204, hsa-mir-1247, hsa-mir-612, hsa-mir-301b, hsa-mir-1302-4, hsa-mir-194-1,
hsa-mir-133a-2, hsa-mir-941-1, hsa-mir-518b, hsa-mir-34b, hsa-mir-15a, hsa-mir-2861, hsa-mir-582, hsa-mir-3196, hsa-mir-147b, hsa-mir-516b-2, hsa-mir-1245b, hsa-mir-1207, hsa-mir-149, hsa-mir-520c, hsa-mir-552, hsa-mir-520f, hsa-mir-424, hsa-mir-127, hsa-mir-512-1, hsa-mir-153-1, hsa-mir-9-2, hsa-mir-372, hsa-mir-544b, hsa-mir-124-3, hsa-mir-1302-8,
hsa-mir-187, hsa-mir-16-2, hsa-mir-511, hsa-mir-548d-1, hsa-mir-33a, hsa-mir-429, hsa-mir-329-1, hsa-mir-499b, hsa-mir-599, hsa-mir-527, hsa-mir-449b, hsa-mir-320b-2, hsa-mir-28, hsa-mir-22, hsa-let-7d, hsa-mir-668, hsa-mir-1301, hsa-mir-625, hsa-mir-524, hsa-mir-218-1, hsa-mir-662, hsa-mir-214, hsa-mir-27b, hsa-mir-101-1, hsa-mir-324,
hsa-mir-328, hsa-mir-378b, hsa-mir-129-2, hsa-mir-185, hsa-mir-615, hsa-mir-378e, hsa-mir-144, hsa-mir-603, hsa-mir-370, hsa-mir-122, hsa-mir-205, hsa-mir-760, hsa-mir-941-3, hsa-mir-501, hsa-mir-1909, hsa-mir-208b, hsa-mir-514a-3, hsa-mir-375, hsa-mir-513a-2, hsa-mir-655, hsa-mir-195, hsa-mir-659, hsa-mir-508, hsa-mir-320b-1, hsa-mir-136,
hsa-let-7a-1, hsa-mir-181b-1, hsa-mir-1469, hsa-mir-25, hsa-mir-139, hsa-mir-181c, hsa-let-7b, hsa-mir-216b, hsa-mir-885, hsa-mir-1246, hsa-mir-301a, hsa-mir-1915, hsa-mir-1229, hsa-mir-130b, hsa-mir-29b-2, hsa-mir-194-2, hsa-mir-378h, hsa-mir-450a-2, hsa-let-7i, hsa-mir-33b, hsa-mir-486-1, hsa-mir-1236, hsa-mir-569, hsa-mir-502, hsa-mir-483,
hsa-mir-203a, hsa-mir-2355, hsa-mir-433, hsa-mir-1286, hsa-mir-135a-1, hsa-mir-223, hsa-mir-141, hsa-mir-601, hsa-mir-181d, hsa-mir-548a-2, hsa-mir-26a-2, hsa-mir-539, hsa-mir-510, hsa-mir-20b, hsa-mir-1181, hsa-mir-326, hsa-mir-525, hsa-mir-564, hsa-mir-942, hsa-mir-641, hsa-mir-630, hsa-mir-1249, hsa-mir-589, hsa-mir-302b, hsa-mir-610,
hsa-mir-26b, hsa-mir-557, hsa-mir-9-3, hsa-mir-1231, hsa-mir-421, hsa-mir-106a, hsa-mir-450a-1, hsa-mir-302d, hsa-mir-29a, hsa-mir-20a, hsa-mir-1322, hsa-mir-1273c, hsa-mir-331, hsa-mir-337, hsa-mir-1287, hsa-mir-371a, hsa-mir-664a, hsa-mir-181a-2, hsa-mir-450b, hsa-let-7f-1, hsa-mir-1285-2, hsa-mir-181a-1, hsa-mir-335, hsa-mir-422a, hsa-mir-758,
hsa-mir-24-2, hsa-mir-132, hsa-mir-148b, hsa-mir-622, hsa-mir-196a-1, hsa-mir-1303, hsa-mir-595, hsa-mir-193b, hsa-mir-874, hsa-mir-3148, hsa-mir-661, hsa-mir-154, hsa-mir-3179-1, hsa-mir-367, hsa-mir-29c, hsa-mir-103a-2, hsa-mir-640, hsa-mir-378c, hsa-mir-584, hsa-mir-325, hsa-mir-519c, hsa-mir-544a, hsa-mir-96, hsa-mir-103a-1, hsa-mir-567,
hsa-mir-1297, hsa-mir-26a-1, hsa-mir-572, hsa-mir-30c-2, hsa-mir-493, hsa-mir-151a, hsa-mir-30c-1, hsa-mir-30d, hsa-mir-675, hsa-mir-487b, hsa-mir-19a, hsa-mir-381, hsa-mir-523, hsa-mir-449c, hsa-mir-1296, hsa-mir-1323, hsa-mir-514a-2, hsa-mir-1234, hsa-mir-151b, hsa-mir-518c, hsa-mir-922, hsa-mir-374a, hsa-mir-648, hsa-mir-3940, hsa-let-7e,
hsa-mir-504, hsa-mir-509-3, hsa-mir-520d, hsa-mir-642b, hsa-mir-423, hsa-mir-30e, hsa-mir-125a, hsa-mir-591, hsa-mir-592, hsa-mir-520b, hsa-mir-215, hsa-mir-3151, hsa-mir-718, hsa-mir-518a-2, hsa-mir-378a, hsa-mir-146a, hsa-mir-1302-3, hsa-mir-506, hsa-mir-1827, hsa-mir-494, hsa-mir-516a-1, hsa-mir-454, hsa-mir-2110, hsa-mir-1302-6, hsa-mir-106b,
hsa-mir-330, hsa-mir-107, hsa-mir-193a, hsa-mir-138-2, hsa-mir-487a, hsa-mir-208a, hsa-let-7a-2, hsa-mir-500a, hsa-mir-196a-2, hsa-mir-1305, hsa-mir-342, hsa-mir-708, hsa-mir-221, hsa-mir-1245a, hsa-mir-199a-1, hsa-mir-378d-2, hsa-mir-196b, hsa-mir-1180, hsa-mir-30a, hsa-mir-548a-1, hsa-mir-1260a, hsa-mir-192, hsa-mir-1256, hsa-mir-329-2, hsa-mir-103b-2,
hsa-mir-577, hsa-mir-34c, hsa-mir-621, hsa-mir-200a, hsa-mir-600, hsa-mir-1299, hsa-mir-526a-2, hsa-mir-124-2, hsa-mir-384, hsa-mir-658, hsa-mir-671, hsa-mir-320e, hsa-mir-302c, hsa-mir-516a-2, hsa-mir-520g, hsa-mir-148a, hsa-mir-505, hsa-mir-941-4, hsa-mir-654, hsa-mir-15b, hsa-mir-1290, hsa-mir-297, hsa-mir-944, hsa-mir-361, hsa-mir-1302-7,
hsa-mir-92a-2

microRNA set: Fibrosis
